thymidine metabolic process
Canis lupus familiaris, Gene Ontology annotations

The chemical reactions and pathways involving thymidine, deoxyribosylthymine thymine 2-deoxyriboside, a deoxynucleoside very widely distributed but occurring almost entirely as phosphoric esters in deoxynucleotides and deoxyribonucleic acid, DNA.

Identifier: GO:0046104
Synonyms: deoxyribosylthymine metabolic process; deoxyribosylthymine metabolism; thymidine metabolism
Parent terms: is a pyrimidine deoxyribonucleoside metabolic process
Child terms with annotated genes: thymidine biosynthetic process (1)
Aspect: biological process
Evidence codes: IEA electronic annotation

Genes annotated directly (1):
- TK1 (thymidine kinase 1): involved in, IEA
